Organism: Homo sapiens
Source: miEAA, miRTarBase mature

microRNAs (34):
- hsa-miR-4447
- hsa-miR-106a-5p
- hsa-miR-193b-5p
- hsa-miR-6842-5p
- hsa-miR-6769b-5p
- hsa-miR-541-3p
- hsa-miR-6889-5p
- hsa-miR-654-5p
- hsa-miR-7110-5p
- hsa-miR-495-3p
- hsa-miR-7-2-3p
- hsa-miR-19a-3p
- hsa-miR-6803-5p
- hsa-miR-19b-3p
- hsa-miR-7856-5p
- hsa-miR-527
- hsa-miR-6777-5p
- hsa-miR-542-5p
- hsa-miR-4735-3p
- hsa-miR-629-5p
- hsa-miR-21-5p
- hsa-miR-4477b
- hsa-miR-18b-5p
- hsa-miR-7-1-3p
- hsa-miR-6769a-5p
- hsa-miR-18a-5p
- hsa-miR-28-5p
- hsa-miR-5688
- hsa-miR-518a-5p
- hsa-miR-6835-5p
- hsa-miR-6752-5p
- hsa-miR-4472
- hsa-miR-92a-2-5p
- hsa-miR-6751-5p

microRNA set: ZBTB47
